actin filament severing activity
Schizosaccharomyces pombe, Gene Ontology annotations

Binding to an actin subunit and promoting its dissociation from an actin filament by a local change in actin subunit conformation and orientation, and severing of filaments.

Identifier: GO:0003789
Synonyms: actin depolymerizing activity
Parent terms: is a protein-containing complex destabilizing activity
Aspect: molecular function
Evidence codes: IDA direct assay

Genes annotated directly (1):
- adf1 (cofilin): enables, IDA PMID:17018289; IDA PMID:20042603; IDA (part of mitotic actomyosin contractile ring assembly) PMID:22024167
